Organism: Homo sapiens
Source: Human Protein Atlas

Genes (37):
BCL11B, CCL5, CD2, CD247, CD3D, CD3E, CD3G, CD7, CD8A, CD8B, CD96, CXCR3, CXCR6, GBP5, GPR174, GRAP2, GZMM, IL2RB, IL2RG, ITGAL, KLRB1, KLRC1, KLRK1, LCK, LY9,
PRF1, SEPTIN1, SIRPG, SLFN12L, TBX21, THEMIS, TRAC, TRBC1, TRBC2, TRGC2, UBASH3A, ZNF683

Gene class: Pancreas - T-cells (cell type enriched in tissue)
